Gene set: MP:0011523 thin placenta labyrinth
Species: Mus musculus
Database: Enrichr library MGI Mammalian Phenotype 2017
Set type: genes associated with a phenotype

Genes (9):
Mapk1, Nsdhl, Fubp1, Nodal, Itgb8, Myh9, Numb, Chm, Ubr4
